response to iron(III) ion
Homo sapiens, miEAA, miRPathDB GO Biological process mature

microRNAs (1):
- hsa-miR-92b-3p
